Organism: Gallus gallus
Source: Gene Ontology annotations
Aspect: cellular component
Evidence codes: IBA biological aspect of ancestor; IEA electronic annotation; ISS sequence or structural similarity

Genes annotated directly (1):
- CTTN (cortactin): colocalizes with, IEA; ISS

Genes annotated directly: part of, IBA; IEA (16):
- KCNQ5
- KCNQ2
- LRRC55 (leucine rich repeat containing 55)
- KCNMB2
- KCNIP2
- KCNQ3
- KCNE2
- KCNMB4
- KCNE5
- KCNE1
- KCNH5
- KCNIP4
- LRRC52 (leucine rich repeat containing 52)
- DPP10 (dipeptidyl peptidase like 10)
- KCNAB2
- KCNH1

Genes annotated directly: part of, IEA (13):
- AKAP9 (A-kinase anchoring protein 9)
- CALM1 (calmodulin 1)
- CNTNAP2 (contactin associated protein 2)
- KCNA2
- KCNA4
- KCND3
- KCNH2
- KCNJ2
- KCNJ3
- KCNJ5
- KCNMA1
- KCNV1
- SLC5A3 (solute carrier family 5 member 3)

Genes annotated directly: part of, IEA; IBA (21):
KCNS1, KCNA1, KCNB2, KCNG2, KCNC4, KCNF1, KCNB1, KCNG3, KCNV2, KCNC1, LOC107055327, KCND2, KCNG4, KCNA6, KCNS2, KCNQ1, KCNA3, KCNA10, KCNS3, KCNC2, KCNG1

Genes annotated directly: part of, IBA (7):
- KCNAB1
- KCNE3
- KCNE4
- KCNIP3
- KCNMB1
- KCNQ4
- LRRC26 (leucine rich repeat containing 26)

Further genes annotated to more specific terms (5):
HCN1, HCN2, HCN3, HCN4, KCNK7

GO term: voltage-gated potassium channel complex
A protein complex that forms a transmembrane channel through which potassium ions may cross a cell membrane in response to changes in membrane potential.
Identifier: GO:0008076
Synonyms: voltage gated potassium channel complex; voltage-dependent potassium channel complex; voltage-sensitive potassium channel complex
Parent terms: is a potassium channel complex; is a plasma membrane protein complex
Child terms with annotated genes: Kv4.2-KChIP2 channel complex (2); HCN channel complex (4); inward rectifier potassium channel complex (4)
